microRNA set: NONMMUG037348
Species: Mus musculus
Database: miEAA, NPInter mature

microRNAs (2):
- mmu-miR-7239-3p
- mmu-miR-760-3p
